repressing transcription factor binding (GO:0070491)
Drosophila melanogaster, FlyEnrichr library GO Molecular Function 2018

Set type: genes annotated to a Gene Ontology molecular function

Genes (24):
asf1, CG1620, cic, CtBP, dgrn, dl, ebi, EcR, eg, gro, Gug, HGTX, kay, kni, knrl, MTA1-like, Noc2, pan, pho, phol, pnr, pnt, retn, sna
